Nrf-2
Homo sapiens, Harmonizome dataset MotifMap Predicted Transcription Factor Targets

Set type: transcription factor
Association: target gene-transcription factor associations predicted using known transcription factor binding site motifs
Measurement: association by computational motif search

Genes (108):
PRR7, SLC3A2, RXRA, ZEB2, SCOC, SH3BP2, MYOG, RAB5IF, MIR100HG, MIA2, EPB41, MIR22, MEST, FKBP9, HSP90AB1, SLC16A9, ENO1-AS1, SLCO3A1, STPG2-AS1, CNTN1, FOXN1, ERCC6L2-AS1, RYR1, UROD, CACNA2D3,
MGST1, MAFG-AS1, TMCC2, BACH1, FANCG, FTL, MAPK11, CLCN2, CASZ1, DUSP14, LINC00892, ABCC5-AS1, CANX, FLNC, MIR4664, TRARG1, RBM27, TBK1, TLL1, TNIK, LAMC1, GAPDH, FGF11, KCNMA1, GRIPAP1,
MLLT11, IKBKG, LINC00693, PSMC5, PROCR, SQSTM1, NHSL3, IDS, WWP1, NNMT, USP14, EPDR1, TMEM229B, ARID1A, SNPH, MAP1LC3B2, LAMA3, SNX21, CASP7, EIF4G1, MKLN1, LOC285847, CPEB2, KCNH3, ARHGAP31,
IL6, GABARAPL1, FBXO44, LINC02898, MAMLD1, NIPBL, CCR10, ATP1B1, GSE1, GAST, TMEM151A, SRPX2, RREB1, LINC00299, PSMA3, IFRD1, ATG9A, HNF1B, SCN2A, RASSF4, ALDOA, SMIM29, PRDM1, PSMD7, SHPRH,
EHF, ANAPC16, ITPKC, BEND6, LRP1, SYT8, TUBA1C, ACYP2
